Organism: Drosophila melanogaster
Source: Gene Ontology annotations
Aspect: biological process
Evidence codes: IMP mutant phenotype

Genes annotated directly (2):
- Oamb (Octopamine receptor in mushroom bodies): involved in, IMP PMID:14623240; IMP PMID:15816867; IMP PMID:26473732
- Acp26Aa (Accessory gland protein 26Aa): involved in, IMP PMID:10662669; IMP PMID:15640356; IMP PMID:24101486; IMP PMID:7479736

GO term: positive regulation of ovulation
Any process that activates or increases the frequency, rate or extent of ovulation, the release of a mature ovum/oocyte from an ovary.
Identifier: GO:0060279
Parent terms: is a positive regulation of multicellular organismal process; is a regulation of ovulation; is a positive regulation of reproductive process
Regulates: positively regulates ovulation
